nuclear aryl hydrocarbon receptor complex (GO:0034753)
Rattus norvegicus, miEAA, GO Annotations indirect mature

microRNAs (1):
- rno-miR-107-3p
